# Fetal Development-L1-Endocardial Cells

Organism: Homo sapiens
Source: Enrichr library Azimuth 2023
Set type: marker genes of a cell type
Resource: https://azimuth.hubmapconsortium.org/

Genes (9):
CDH11 CALCRL VIM FN1 HMCN1 POSTN EMCN ENG HSPG2
